negative regulation of citrulline biosynthetic process
Mus musculus, Gene Ontology annotations

Any process that stops, prevents or reduces the frequency, rate or extent of citrulline biosynthetic process.

Identifier: GO:1903249
Synonyms: down regulation of citrulline anabolism; down regulation of citrulline biosynthesis; down regulation of citrulline biosynthetic process; down regulation of citrulline formation; down regulation of citrulline synthesis; down-regulation of citrulline anabolism
Parent terms: is a negative regulation of small molecule metabolic process; is a regulation of citrulline biosynthetic process; is a negative regulation of amino acid biosynthetic process
Regulates: negatively regulates L-citrulline biosynthetic process
Aspect: biological process
Evidence codes: IEA electronic annotation; ISO sequence orthology

Genes annotated directly (1):
- Atp2b4 (ATPase, Ca++ transporting, plasma membrane 4): involved in, IEA; ISO
